Gene list: Lymphoblastoid BTO:0000773 X126.126 HM60.GM12878
Species: Homo sapiens
Database: Enrichr library ProteomicsDB 2020
Set type: proteins with high abundance in a cell line or tissue by mass spectrometry
Resource: https://www.proteomicsdb.org/

Genes (176):
RFTN1, UBE2L6, CD58, PHKA1, NUCLEOLIN, DTD1, TAP2, CD74, LATS1, MANSC1, TNRC6C, ARHGAP17, ISG15, PARP12, PLXNA2, ADAT1, HLA-DRA, ATP5PB, BARD1, IGKV1-6, CDV3, PSMA6, CSPP1, C4BPA, KDM6A,
PSMC2, SREBF2, MTDH, ANXA6, H1-4, SNX14, ENPP4, LAP3, HMGN5, SEPTIN9, COXFA4, TTC21B, HLA-DRB4, FAM149B1, MESD, B2M, ARF6, ZBTB2, PSMB10, NDUFB11, TAP1, TNRC18, MTHFD2L, GTF2IRD1, HCLS1,
TBX3, PSMD3, CD2AP, PACSIN2, NCALD, RPL28, CHMP4B, ITGB8, USP40, FCER1G, SAFB, LDAF1, DARS1, PHF21A, PHF12, RBM42, FAAP100, CNTRL, REST, SEC22B, MORC2, STARD13, H2AX, EIF2AK2, MED28,
TMEM11, FEN1, EIF3G, CIRBP, MMAB, RAB27A, UBE2R2, SEC61A1, LARP6, NDUFA6, IFI44, CASZ1, JAK1, EPC1, SNRNP70, HNRNPDL, FBXO11, F10, TLN2, TIA1, SLTM, KIAA1143, AHDC1, RCOR3, PSMA7,
C19orf53, PIP4K2A, PRKACG, SPP2, PSME1, DDX19A, ARPC2, RRBP1, CD82, SIK2, TMC7, CPSF6, ZNF891, HNRNPAB, ATXN2L, COX7C, SCARB1, CD47, MTHFD2, PTPN6, NDUFAF3, MARCKS, THRAP3, PRPF31, HMGXB4,
DDX18, NUCKS1, CBFA2T2, IGHM, RPL38, SRSF10, UBE2J1, ISG20, EIF4E2, TFG, RAB8A, ARMC1, LYST, CENPE, BCOR, SENP6, HMGN1, IGKC, NNT, BAG2, CD19, HDGFL2, EIF3H, GMPPA, HM13,
ENOPH1, WBP11, C3orf22, ARHGAP39, PIGU, PRPF40A, ASH1L, RPL36A, CDC42, EVI5, MRPL53, OXSR1, NT5DC4, CFDP1, CHMP2A, HNRNPC, LMTK2, TRERF1, NDEL1, PSMC4, KBTBD8, PPP1R16B, DDB2, TPCN1, RGL2,
POLI
